Disease: inherited rippling muscle disease
Species: Homo sapiens
Database: GenCC gene-disease validity submissions
Identifier: MONDO:0020704

Genes (1):
- CAV3 (caveolin 3): supportive (autosomal dominant, Orphanet) PMID:12557291 PMID:15668980
